Organism: Candida parapsilosis CDC317
Source: Gene Ontology annotations
Aspect: molecular function
Evidence codes: IEA electronic annotation

Genes annotated directly (3):
- TEF1 (translation elongation factor EF-1 alpha): enables, IEA
- TEF2 (translation elongation factor EF-1 alpha): enables, IEA
- CMK2 (calmodulin-dependent protein kinase): enables, IEA

GO term: calmodulin binding
Binding to calmodulin, a calcium-binding protein with many roles, both in the calcium-bound and calcium-free states.
Identifier: GO:0005516
Parent terms: is a protein binding
